pseudohypoparathyroidism type 1C
Rattus norvegicus, Rat Genome Database disease ontology annotations

A pseudohypoparathyroidism that has material basis in a heterozygous mutation on the maternal allele of the GNAS gene on chromosome 20q13.

Identifier: DOID:0051013
Synonyms: PHP1C; PHP IC; Pseudohypoparathyroidism Type IC
Parent terms: is a pseudohypoparathyroidism
Evidence codes: ISO sequence orthology

Genes annotated directly (1):
- Gnas (GNAS complex locus): ISO from OMIM; ISO from ClinVar PMID:10980525
